Relations of Homo sapiens TEX28 in curated interaction databases, through Pathway Commons

TEX28 interacts with BLTP2 (IntAct/BioGRID) [PMID 28514442, 33961781]; BNIP1 (IntAct/BioGRID) [PMID 28514442, 33961781]; CDR2 (IntAct/BioGRID) [PMID 32296183]; ENTREP3 (IntAct/BioGRID) [PMID 28514442, 33961781]; EPS8 (IntAct/BioGRID/HPRD) [PMID 16189514]; FBXO28 (IntAct/BioGRID) [PMID 28514442, 33961781]; GRAMD1A (IntAct/BioGRID) [PMID 28514442]; KIF14 (IntAct/BioGRID) [PMID 28514442, 33961781]; KRT27 (IntAct/BioGRID) [PMID 32296183]; KRT31 (IntAct/BioGRID) [PMID 32296183]; NBAS (IntAct/BioGRID) [PMID 28514442, 33961781]; PDE3B (IntAct/BioGRID) [PMID 28514442, 33961781]; POM121 (IntAct/BioGRID) [PMID 28514442, 33961781]; POM121C (BioGRID) [PMID 28514442, 33961781]; RTF2 (IntAct/BioGRID) [PMID 28514442, 33961781]; SARAF (IntAct/BioGRID) [PMID 28514442, 33961781]; SELENOT (IntAct/BioGRID) [PMID 28514442, 33961781]; SMPD2 (IntAct/BioGRID) [PMID 28514442, 33961781]; SNX5 (IntAct/BioGRID) [PMID 28514442, 33961781]; SNX6 (BioGRID) [PMID 33961781]; SPAST (BioGRID) [PMID 33961781]; STX18 (IntAct/BioGRID) [PMID 28514442, 33961781]; THEM6 (BioGRID) [PMID 33961781]; TMCC1 (IntAct/BioGRID) [PMID 28514442, 33961781]; TMCC2 (IntAct/BioGRID) [PMID 28514442, 33961781].
TEX28 interacts with TMCC3 (IntAct/BioGRID) [PMID 28514442, 32296183, 33961781]; TMEM201 (IntAct/BioGRID) [PMID 28514442, 33961781]; TRIM13 (IntAct/BioGRID) [PMID 28514442, 33961781]; TRPM7 (IntAct/BioGRID) [PMID 28514442, 33961781]; UPK3BL1 (IntAct/BioGRID) [PMID 28514442, 33961781]; ZNF655 (IntAct/BioGRID) [PMID 32296183]; ZNF770 (BioGRID) [PMID 33961781]; ZNF865 (IntAct/BioGRID) [PMID 28514442, 33961781].